Disease: degenerative myopia
Species: Caenorhabditis elegans
Database: Alliance of Genome Resources disease annotations
Description: Excessive axial myopia associated with complications (especially posterior staphyloma and CHOROIDAL NEOVASCULARIZATION) that can lead to BLINDNESS.
Identifier: DOID:11829
Synonyms: degenerative myopias; Pathological Myopia; Pathological Myopias; progressive high (degenerative) myopia; progressive high myopia; Progressive Myopia
Parent terms: is a myopia; is a eye degenerative disease
Evidence codes: IEA electronic annotation

Associated genes (1):
- lrp-1 (Low-density lipoprotein receptor-related protein): implicated via orthology, IEA based on Lrp2 (Mmu)
